Organism: Homo sapiens
Source: miEAA, miRPathDB Reactome mature

microRNAs (1):
- hsa-miR-410-3p

microRNA set: Sodium/Calcium exchangers
